Category: Cytoskeleton: claudin
Species: Caenorhabditis elegans
Database: WormCat

Genes (15):
- clc-1 (Claudin)
- clc-11 (uncharacterized protein)
- clc-14 (MARVEL domain-containing protein)
- clc-2 (Clc-like protein 2)
- clc-3 (CLaudin-like in Caenorhabditis)
- clc-32 (CLaudin-like in Caenorhabditis)
- clc-4 (CLaudin-like in Caenorhabditis)
- clc-5 (Clc-like protein 5)
- clc-6 (Clc-like protein)
- clc-7 (Clc-like protein)
- clc-8 (Clc-like protein)
- clc-9 (CLaudin-like in Caenorhabditis)
- F53B3.5 (Conserved plasma membrane protein)
- hic-1 (Lens fiber membrane intrinsic protein)
- vab-9 (Transmembrane protein 47)
